Compound: PF-04447943
Species: Homo sapiens
Database: Probes & Drugs

Targets (4):
- PDE1C (phosphodiesterase 1C): cellular pActivity 5.86
- PDE9A (phosphodiesterase 9A): inhibitor; biochemical pActivity 7.92; cellular pActivity 8.08; drug target
- PDE1B (phosphodiesterase 1B): biochemical pActivity 5.6
- PDE1A (phosphodiesterase 1A): biochemical pActivity 5.6
